# glycerophospholipid metabolic process (GO:0006650)

Organism: Saccharomyces cerevisiae
Source: YeastEnrichr library GO Biological Process 2018
Set type: genes annotated to a Gene Ontology biological process

Genes (18):
- ALE1 (lysophospholipid acyltransferase)
- GDE1 (glycerophosphocholine phosphodiesterase)
- CDS1 (phosphatidate cytidylyltransferase)
- CRD1 (cardiolipin synthase)
- SPO1 (putative carboxylic ester hydrolase)
- YKR070W (uncharacterized protein)
- SEC14 (phosphatidylinositol/phosphatidylcholine transfer protein SEC14)
- YPK1 (serine/threonine protein kinase YPK1)
- PDR17 (phosphatidylinositol transporter)
- DDL1 (putative carboxylic ester hydrolase)
- PGC1 (phosphatidylglycerol phospholipase)
- PLB1 (lysophospholipase)
- PLB3 (lysophospholipase)
- SLC1 (1-acylglycerol-3-phosphate O-acyltransferase SLC1)
- CSR1 (Csr1p)
- SFH5 (Sfh5p)
- PLB2 (lysophospholipase)
- UPS2 (Ups2p)
